ADGRG3
Homo sapiens, miEAA, miRTarBase mature

microRNAs (8):
- hsa-miR-3181
- hsa-miR-34a-5p
- hsa-miR-34c-5p
- hsa-miR-449a
- hsa-miR-449b-5p
- hsa-miR-548au-3p
- hsa-miR-662
- hsa-miR-6749-5p
